Organism: Mus musculus
Source: Alliance of Genome Resources disease annotations
Evidence codes: IEA electronic annotation

Associated genes (23):
- Map2 (microtubule-associated protein 2): marker via orthology, IEA based on MAP2 (Hsa)
- Nefl (neurofilament, light polypeptide): marker via orthology, IEA based on NEFL (Hsa)
- Ccr1l1 (C-C motif chemokine receptor 1 like 1): marker via orthology, IEA based on CCR1 (Hsa)
- Tardbp (TAR DNA binding protein): marker via orthology, IEA based on TARDBP (Hsa)
- Sncb (synuclein, beta): implicated via orthology, IEA based on SNCB (Hsa)
- Gpr37 (G protein-coupled receptor 37): marker via orthology, IEA based on GPR37 (Hsa)
- Igf1r (insulin-like growth factor I receptor): marker via orthology, IEA based on IGF1R (Hsa)
- Snca (synuclein, alpha): implicated via orthology, IEA based on SNCA (Hsa)
- Prkn (parkin RBR E3 ubiquitin protein ligase): marker via orthology, IEA based on PRKN (Hsa)
- Chrna4 (cholinergic receptor, nicotinic, alpha polypeptide 4): marker via orthology, IEA based on CHRNA4 (Hsa)
- Septin4 (septin 4): marker via orthology, IEA based on SEPTIN4 (Hsa)
- Sncg (synuclein, gamma): marker via orthology, IEA based on SNCG (Hsa)
- Apoe (apolipoprotein E): marker via orthology, IEA based on APOE (Hsa)
- Anxa5 (annexin A5): marker via orthology, IEA based on ANXA5 (Hsa)
- Nos2 (nitric oxide synthase 2, inducible): implicated via orthology, IEA based on NOS2 (Hsa)
- Elk1 (ETS transcription factor ELK1): marker via orthology, IEA based on ELK1 (Hsa)
- Igf2 (insulin-like growth factor 2): marker via orthology, IEA based on IGF2 (Hsa)
- Klk6 (kallikrein related-peptidase 6): implicated via orthology, IEA based on KLK6 (Hsa)
- Ngfr (nerve growth factor receptor (TNFR superfamily, member 16)): marker via orthology, IEA based on NGFR (Hsa)
- Ccr1 (C-C motif chemokine receptor 1): marker via orthology, IEA based on CCR1 (Hsa)
- Pcna (proliferating cell nuclear antigen): marker via orthology, IEA based on PCNA (Hsa)
- Gba1 (glucosylceramidase beta 1): implicated via orthology, IEA based on GBA1 (Hsa), Gba1b (Dme)
- Chrna7 (cholinergic receptor, nicotinic, alpha polypeptide 7): marker via orthology, IEA based on CHRNA7 (Hsa)

Disease: Lewy body dementia
A dementia that is characterized by the development of abnormal proteinaceous (alpha-synuclein) cytoplasmic inclusions, called Lewy bodies, throughout the brain that results in progressive decline in mental abilities that has material basis in accumulation of alpha-synuclein, SCNA, (protein). The causal mutation might be in SCNA or SCNB or some other gene(s) but the end result is always accumulation of SCNA in Lewy bodies.
Identifier: DOID:12217
Synonyms: cortical Lewy body disease; dementia with Lewy bodies; diffuse Lewy body disease; DLB; Lewy body disease; Lewy body type senile dementia
Parent terms: is a Parkinsonism; is a dementia
Child terms with annotated genes: Parkinson's disease 4 (1)
